# notochord formation

Organism: Sus scrofa
Source: Gene Ontology annotations
Aspect: biological process
Evidence codes: IEA electronic annotation; ISS sequence or structural similarity

The formation of the notochord from the chordamesoderm. The notochord is composed of large cells packed within a firm connective tissue sheath and is found in all chordates at the ventral surface of the neural tube. In vertebrates, the notochord contributes to the vertebral column.

Genes annotated directly (1):
- CRB2 (crumbs cell polarity complex component 2): involved in, ISS; IEA

Identifier: GO:0014028
Parent terms: is a anatomical structure formation involved in morphogenesis; part of nervous system development; part of notochord morphogenesis
